Organism: Homo sapiens
Source: TFLink, small-scale evidence

Targets (3):
- RUNX2 (RUNX family transcription factor 2): chromatin immunoprecipitation assay, inferred by curator [FANTOM4_via_DoRothEA, GTRD, TRRUST]; PMID 27924024, 29087512, 16140555, 20211142
- KLKB1 (kallikrein B1): chromatin immunoprecipitation assay, inferred by curator [GTRD, TRRUST]; PMID 29087512, 14680804, 27924024
- KLK3 (kallikrein related peptidase 3): inferred by curator [TRRUST]; PMID 29087512, 14680804

Transcription factor: TRPS1 (transcriptional repressor GATA binding 1)
